microRNA set: P2rx7
Species: Mus musculus
Database: miEAA, miRTarBase mature

microRNAs (6):
mmu-miR-5135 mmu-miR-1199-5p mmu-miR-1896 mmu-miR-216b-5p mmu-miR-3089-5p mmu-miR-1195
